Organism: Sus scrofa
Source: Gene Ontology annotations
Aspect: molecular function
Evidence codes: IEA electronic annotation

Genes annotated directly (1):
- ATP2B2 (ATPase plasma membrane Ca2+ transporting 2): enables, IEA

GO term: P-type calcium transporter activity involved in regulation of postsynaptic cytosolic calcium ion concentration
A calcium-transporting P-type ATPase activity involved in regulation of postsynaptic cytosolic calcium ion concentration.
Identifier: GO:1905059
Synonyms: ATP phosphohydrolase (Ca2+-transporting) involved in regulation of postsynaptic cytosolic calcium ion concentration; ATPase-coupled calcium ion transmembrane transporter activity involved in regulation of postsynaptic cytosolic calcium levels; Ca(2+)-transporting ATPase activity involved in regulation of postsynaptic cytosolic calcium ion concentration; Ca2+-pumping ATPase activity involved in regulation of postsynaptic cytosolic calcium ion concentration; Ca2+-transporting ATPase activity involved in regulation of postsynaptic cytosolic calcium ion concentration; calcium transporting ATPase activity involved in regulation of postsynaptic cytosolic calcium ion concentration
Parent terms: is a P-type calcium transporter activity
